Organism: Xenopus tropicalis
Source: Gene Ontology annotations
Aspect: biological process
Evidence codes: IBA biological aspect of ancestor; IMP mutant phenotype

Genes annotated directly (2):
- nkd1 (naked cuticle homolog 1): acts upstream of or within, IMP PMID:15687260
- ppp2r3a (protein phosphatase 2 regulatory subunit B''alpha): acts upstream of or within, IMP PMID:15687260 | involved in, IBA

GO term: regulation of cell migration involved in somitogenic axis elongation
Any process that modulates the frequency, rate, or extent of the controlled self-propelled movement of a cell that contributes to somitogenic axis elongation.
Identifier: GO:0090249
Parent terms: is a regulation of cell migration
Regulates: regulates cell migration involved in somitogenic axis elongation
